Organism: Homo sapiens
Source: Harmonizome dataset HPO Gene-Disease Associations
Set type: phenotype
Association: gene-phenotype associations by mapping disease genes to disease phenotypes
Measurement: association by data aggregation

Genes (143):
- ABCA12 (ATP binding cassette subfamily A member 12)
- ACOX1 (acyl-CoA oxidase 1)
- ACTB (actin beta)
- ACTG1 (actin gamma 1)
- AHI1 (Abelson helper integration site 1)
- AKT3 (AKT serine/threonine kinase 3)
- ALX3 (ALX homeobox 3)
- ANKRD11 (ankyrin repeat domain 11)
- ARL13B (ARF like GTPase 13B)
- ARL6 (ARF like GTPase 6)
- ARVCF (ARVCF delta catenin family member)
- B9D1 (B9 domain containing 1)
- B9D2 (B9 domain containing 2)
- BBIP1 (BBSome interacting protein 1)
- BBS1 (Bardet-Biedl syndrome 1)
- BBS10 (Bardet-Biedl syndrome 10)
- BBS12 (Bardet-Biedl syndrome 12)
- BBS2 (Bardet-Biedl syndrome 2)
- BBS4 (Bardet-Biedl syndrome 4)
- BBS5 (Bardet-Biedl syndrome 5)
- BBS7 (Bardet-Biedl syndrome 7)
- BBS9 (Bardet-Biedl syndrome 9)
- BCOR (BCL6 corepressor)
- BHLHA9 (basic helix-loop-helix family member a9)
- BLM (BLM RecQ like helicase)
- BMP4 (bone morphogenetic protein 4)
- BMPR1B (bone morphogenetic protein receptor type 1B)
- CANT1 (calcium activated nucleotidase 1)
- CC2D2A (coiled-coil and C2 domain containing 2A)
- CCDC22 (CCC complex scaffolding subunit CCDC22)
- CCND2 (cyclin D2)
- CD96 (CD96 molecule)
- CEP290 (centrosomal protein 290)
- CEP41 (centrosomal protein 41)
- CHD7 (chromodomain helicase DNA binding protein 7)
- CHL1 (cell adhesion molecule L1 like)
- CNTN4 (contactin 4)
- COL2A1 (collagen type II alpha 1 chain)
- COMT (catechol-O-methyltransferase)
- CPLANE1 (ciliogenesis and planar polarity effector complex subunit 1)
- CRBN (cereblon)
- CSPP1 (centrosome and spindle pole associated protein 1)
- DDX59 (DEAD-box helicase 59)
- DHCR7 (7-dehydrocholesterol reductase)
- DYNC2H1 (dynein cytoplasmic 2 heavy chain 1)
- DYNC2I1 (dynein 2 intermediate chain 1)
- DYNC2I2 (dynein 2 intermediate chain 2)
- EFNB1 (ephrin B1)
- EFTUD2 (elongation factor Tu GTP binding domain containing 2)
- EVC (EvC ciliary complex subunit 1)
- EVC2 (EvC ciliary complex subunit 2)
- FANCA (FA complementation group A)
- FANCC (FA complementation group C)
- FANCD2 (FA complementation group D2)
- FANCE (FA complementation group E)
- FGF10 (fibroblast growth factor 10)
- FGFR2 (fibroblast growth factor receptor 2)
- FGFR3 (fibroblast growth factor receptor 3)
- FLII (FLII actin remodeling protein)
- FLNA (filamin A)
- FNBP4 (formin binding protein 4)
- GDF5 (growth differentiation factor 5)
- GJA1 (gap junction protein alpha 1)
- GJB6 (gap junction protein beta 6)
- GLI2 (GLI family zinc finger 2)
- GLI3 (GLI family zinc finger 3)
- GP1BB (glycoprotein Ib platelet subunit beta)
- GPC3 (glypican 3)
- GPC4 (glypican 4)
- HIRA (histone cell cycle regulator)
- HOXA13 (homeobox A13)
- HOXD13 (homeobox D13)
- HYLS1 (HYLS1 centriolar and ciliogenesis associated)
- IFT140 (intraflagellar transport 140)
- IFT172 (intraflagellar transport 172)
- IFT27 (intraflagellar transport 27)
- IFT80 (intraflagellar transport 80)
- INPP5E (inositol polyphosphate-5-phosphatase E)
- KIF7 (kinesin family member 7)
- LBR (lamin B receptor)
- LETM1 (leucine zipper and EF-hand containing transmembrane protein 1)
- LMBR1 (limb development membrane protein 1)
- LZTFL1 (leucine zipper transcription factor like 1)
- MBTPS2 (membrane bound transcription factor peptidase, site 2)
- MIPOL1 (mirror-image polydactyly 1)
- MKKS (MKKS centrosomal shuttling protein)
- MKS1 (MKS transition zone complex subunit 1)
- NAA10 (N-alpha-acetyltransferase 10, NatA catalytic subunit)
- NEK1 (NIMA related kinase 1)
- NELFA (negative elongation factor complex member A)
- NPHP1 (nephrocystin 1)
- NSD2 (nuclear receptor binding SET domain protein 2)
- OFD1 (OFD1 centriole and centriolar satellite protein)
- PDE6D (phosphodiesterase 6D)
- PHF8 (PHD finger protein 8)
- PIK3CA (phosphatidylinositol-4,5-bisphosphate 3-kinase catalytic subunit alpha)
- PIK3R1 (phosphoinositide-3-kinase regulatory subunit 1)
- PIK3R2 (phosphoinositide-3-kinase regulatory subunit 2)
- PORCN (porcupine O-acyltransferase)
- PTCH1 (patched 1)
- RAB23 (RAB23, member RAS oncogene family)
- RAI1 (retinoic acid induced 1)
- ROR2 (ROR family WNT receptor 2)
- RPGRIP1 (RPGR interacting protein 1)
- RPGRIP1L (RPGRIP1 like)
- RPS19 (ribosomal protein S19)
- SALL1 (spalt like transcription factor 1)
- SALL4 (spalt like transcription factor 4)
- SC5D (sterol-C5-desaturase)
- SDCCAG8 (SHH signaling and ciliogenesis regulator SDCCAG8)
- SEMA3E (semaphorin 3E)
- SETBP1 (SET binding protein 1)
- SH2B1 (SH2B adaptor protein 1)
- SHH (sonic hedgehog signaling molecule)
- SMOC1 (SPARC related modular calcium binding 1)
- TBX1 (T-box transcription factor 1)
- TBX3 (T-box transcription factor 3)
- TBX5 (T-box transcription factor 5)
- TCTN1 (tectonic family member 1)
- TCTN2 (tectonic family member 2)
- TCTN3 (tectonic family member 3)
- TFAP2A (transcription factor AP-2 alpha)
- TFAP2B (transcription factor AP-2 beta)
- TGFBR1 (transforming growth factor beta receptor 1)
- TMCO1 (transmembrane and coiled-coil domains 1)
- TMEM138 (transmembrane protein 138)
- TMEM216 (transmembrane protein 216)
- TMEM231 (transmembrane protein 231)
- TMEM237 (transmembrane protein 237)
- TMEM67 (transmembrane protein 67)
- TRIM32 (tripartite motif containing 32)
- TTC21B (tetratricopeptide repeat domain 21B)
- TTC8 (tetratricopeptide repeat domain 8)
- TWIST1 (twist family bHLH transcription factor 1)
- UFD1 (ubiquitin recognition factor in ER associated degradation 1)
- WASHC5 (WASH complex subunit 5)
- WDPCP (WD repeat containing planar cell polarity effector)
- WDR19 (WD repeat domain 19)
- WDR35 (WD repeat domain 35)
- WNT5A (Wnt family member 5A)
- WNT7A (Wnt family member 7A)
- ZIC3 (Zic family zinc finger 3)
- ZNF423 (zinc finger protein 423)

Gene list: duplication of phalanx of hand
This term applies if one or more of the phalanges of the hand are either partially duplicated, depending on severity leading to a broad or bifid appearance of the phalanges, or completely duplicated. (Human Phenotype Ontology, HP_0009997)
Link: http://compbio.charite.de/hpoweb/showterm?id=HP:0009997
